# PD090389

Organism: Homo sapiens
Source: Probes & Drugs

Targets (5):
- OPRM1 (opioid receptor mu 1): biochemical pActivity 6.66
- OPRK1 (opioid receptor kappa 1): biochemical pActivity 6.44
- SIGMAR1 (sigma receptor chaperone 1): biochemical pActivity 8.85
- OPRD1 (opioid receptor delta 1): biochemical pActivity 6.6
- EBP (EBP cholestenol delta-isomerase): biochemical pActivity 6.34
